microRNA set: Chromosome 22
Species: Gallus gallus
Database: miEAA, miRBase Chromosomes precursor

microRNAs (3):
gga-mir-12247-1, gga-mir-6576, gga-mir-2188
